Organism: Drosophila melanogaster
Source: Alliance of Genome Resources disease annotations
Evidence codes: IEA electronic annotation

Associated genes (55):
- Acer (Angiotensin-converting enzyme-related): implicated via orthology, IEA based on ACE (Hsa)
- Ance (Angiotensin converting enzyme): implicated via orthology, IEA based on ACE (Hsa)
- Ance-2 (Ance-2): implicated via orthology, IEA based on ACE (Hsa)
- Ance-3 (Ance-3): implicated via orthology, IEA based on ACE (Hsa)
- Ance-4 (Ance-4): implicated via orthology, IEA based on ACE (Hsa)
- Ance-5 (Ance-5): implicated via orthology, IEA based on ACE (Hsa)
- by (blistery): implicated via orthology, IEA based on TNS1 (Hsa)
- Cat (Catalase): marker via orthology, IEA based on CAT (Hsa)
- CatB (Catalase B): marker via orthology, IEA based on CAT (Hsa)
- CCAP-R (Crustacean cardioactive peptide receptor): implicated via orthology, IEA based on NPSR1 (Hsa)
- CG10226 (uncharacterized protein): implicated via orthology, IEA based on ABCB1 (Hsa)
- CG15356 (uncharacterized protein): implicated via orthology, IEA based on EMSY (Hsa)
- CG7497 (uncharacterized protein): implicated via orthology, IEA based on TBXA2R (Hsa)
- CG9799 (uncharacterized protein): implicated via orthology, IEA based on WDR36 (Hsa)
- Cht10 (Chitinase 10): marker via orthology, IEA based on CHIT1 (Hsa)
- Cht11 (Chitinase 11): marker via orthology, IEA based on CHIT1 (Hsa)
- Cht2 (Chitinase 2): marker via orthology, IEA based on CHIA (Hsa)
- Cht4 (Chitinase 4): marker via orthology, IEA based on CHIA (Hsa)
- Cht5 (Chitinase 5): marker via orthology, IEA based on CHIA (Hsa)
- Cht7 (Chitinase 7): marker via orthology, IEA based on CHIA (Hsa), CHIT1 (Hsa)
- Cht8 (Chitinase 8): marker via orthology, IEA based on CHIA (Hsa), CHIT1 (Hsa)
- Cht9 (Chitinase 9): marker via orthology, IEA based on CHIA (Hsa)
- conv (convoluted): implicated via orthology, IEA based on TLR7 (Hsa), TLR8 (Hsa)
- Cyp18a1 (Cytochrome P450 18a1): implicated via orthology, IEA based on CYP2C19 (Hsa)
- Cyp303a1 (Cytochrome P450 303a1): implicated via orthology, IEA based on CYP2C19 (Hsa)
- Cyp304a1 (Cytochrome P450 304a1): implicated via orthology, IEA based on CYP2C19 (Hsa)
- Cyp305a1 (Cytochrome P450 305a1): implicated via orthology, IEA based on CYP2C19 (Hsa)
- Dhc1 (Dynein heavy chain 1): implicated via orthology, IEA based on DNAH5 (Hsa)
- ema (endosomal maturation defective): implicated via orthology, IEA based on CLEC16A (Hsa)
- Ercc1 (Ercc1): implicated via orthology, IEA based on ERCC1 (Hsa)
- for (foraging): marker via orthology, IEA based on Prkg1 (Rno)
- GstO1 (Glutathione S transferase O1): marker via orthology, IEA based on GSTO1 (Hsa)
- GstO2 (Glutathione S transferase O2): marker via orthology, IEA based on GSTO1 (Hsa)
- GstO3 (Glutathione S transferase O3): marker via orthology, IEA based on GSTO1 (Hsa)
- Hml (Hemolectin): marker via orthology, IEA based on Muc5ac (Rno)
- Ho (Heme oxygenase): marker via orthology, IEA based on HMOX1 (Hsa)
- Hr3 (Hormone receptor 3): implicated via orthology, IEA based on RORA (Hsa)
- kl-3 (male fertility factor kl3): implicated via orthology, IEA based on DNAH5 (Hsa)
- Mdr49 (Multi drug resistance 49): implicated via orthology, IEA based on ABCB1 (Hsa)
- Mdr50 (Multi drug resistance 50): implicated via orthology, IEA based on ABCB1 (Hsa)
- Mdr65 (Multi drug resistance 65): implicated via orthology, IEA based on ABCB1 (Hsa)
- Muc11A (Mucin 11A): marker via orthology, IEA based on MUC1 (Hsa)
- Muc12Ea (Mucin 12Ea): marker via orthology, IEA based on MUC1 (Hsa)
- mys (myospheroid): marker via orthology, IEA based on Itgb2 (Rno)
- Nos (Nitric oxide synthase): marker via orthology, IEA based on NOS2 (Hsa) | implicated via orthology, IEA based on NOS3 (Hsa)
- pll (pelle): implicated via orthology, IEA based on IRAK4 (Hsa)
- Pvr (PDGF- and VEGF-receptor related): marker via orthology, IEA based on KDR (Hsa)
- se (sepia): marker via orthology, IEA based on GSTO1 (Hsa)
- sr (stripe): implicated via orthology, IEA based on EGR1 (Hsa)
- Tehao (tehao): implicated via orthology, IEA based on TLR2 (Hsa), TLR4 (Hsa); IEA based on TLR4 (Hsa) | marker via orthology, IEA based on TLR2 (Hsa), TLR4 (Hsa)
- TkR99D (Tachykinin-like receptor at 99D): marker via orthology, IEA based on Tacr1 (Rno)
- Tl (Toll): marker via orthology, IEA based on TLR2 (Hsa), TLR4 (Hsa) | implicated via orthology, IEA based on TLR4 (Hsa); IEA based on TLR2 (Hsa), TLR4 (Hsa)
- Toll-9 (Toll-9): marker via orthology, IEA based on TLR2 (Hsa), TLR3 (Hsa) | implicated via orthology, IEA based on TLR2 (Hsa)
- Xpc (Xeroderma pigmentosum, complementation group C): implicated via orthology, IEA based on XPC (Hsa)
- Zyx (Zyxin): implicated via orthology, IEA based on LPP (Hsa)

Disease: allergic rhinitis
A rhinitis that is an allergic inflammation and irritation of the nasal airways involving sneezing, runny nose, nasal congestion, itching and tearing of the eyes caused by exposure to an allergen such as pollen, dust, mold, animal dander and droppings of cockroaches or house dust mites.
Identifier: DOID:4481
Synonyms: allergic rhinitides; ALRH; atopic rhinitis; non-seasonal allergic rhinitis; perenial allergic rhinitis; pollenosis
Parent terms: is a respiratory allergy; is a rhinitis
